Organism: Mus musculus
Source: Mouse Genome Informatics, Mammalian Phenotype annotations of single-gene genotypes

Genes whose perturbation gives this phenotype (19):
- Adamts18 (ADAM metallopeptidase with thrombospondin type 1 motif 18): Adamts18<tm1(KOMP)Vlcg>/Adamts18<tm1(KOMP)Vlcg> PMID:31242448
- Agtr2 (angiotensin II receptor, type 2): Agtr2<tm1Tin>/Y PMID:10024874; Agtr2<tm1Tin>/Agtr2<tm1Tin> PMID:10024874
- B9d2 (B9 protein domain 2): B9d2<tm1a(EUCOMM)Wtsi>/B9d2<tm1a(EUCOMM)Wtsi>
- Chst11 (carbohydrate sulfotransferase 11): Chst11<tm1a(KOMP)Wtsi>/Chst11<tm1a(KOMP)Wtsi>
- Greb1l (growth regulation by estrogen in breast cancer-like): Greb1l<em1Cjea>/Greb1l<+> PMID:29100091
- Ltap1 (lipid transport auxiliary protein 1): 4933434E20Rik<tm1a(EUCOMM)Wtsi>/4933434E20Rik<tm1a(EUCOMM)Wtsi>
- Lzts2 (leucine zipper, putative tumor suppressor 2): Lzts2<tm1.1Zsu>/Lzts2<tm1.1Zsu> PMID:21949185
- m10Anu: m10Anu/m10Anu PMID:23469164
- m2Anu: m2Anu/m2Anu PMID:23469164
- m3Anu: m3Anu/m3Anu PMID:23469164
- Nfia (nuclear factor I/A): Nfia<tm1Rmg>/Nfia<tm1Rmg> PMID:17530927; Nfia<tm1Rmg>/Nfia<+> PMID:17530927
- Npat (nuclear protein in the AT region): Npat<tm1b(EUCOMM)Wtsi>/Npat<tm1b(EUCOMM)Wtsi>
- Pax2 (paired box 2): Pax2<tm1Gdr>/Pax2<tm1Gdr> PMID:22410172; Pax2<1Neu>/Pax2<+> PMID:17881463
- Plxnb2 (plexin B2): Plxnb2<tm1Matl>/Plxnb2<tm1Matl> PMID:21035938
- Sh3pxd2a (SH3 and PX domains 2A): Sh3pxd2a<tm1b(EUCOMM)Wtsi>/Sh3pxd2a<tm1b(EUCOMM)Wtsi>
- Slc25a20 (solute carrier family 25 (mitochondrial carnitine/acylcarnitine translocase), member 20): Slc25a20<tm1a(EUCOMM)Wtsi>/Slc25a20<tm1a(EUCOMM)Wtsi>
- Smg9 (SMG9 nonsense mediated mRNA decay factor): Smg9<tm1b(EUCOMM)Wtsi>/Smg9<tm1b(EUCOMM)Wtsi>
- Vamp5 (vesicle-associated membrane protein 5): Vamp5<tm1(KOMP)Vlcg>/Vamp5<tm1(KOMP)Vlcg> PMID:29330887
- Zng1 (Zn regulated GTPase metalloprotein activator 1): Zng1<em1Skan>/Zng1<em1Skan> PMID:31862704; Zng1<em2Skan>/Zng1<em2Skan> PMID:31862704

Phenotype: double ureter
two ureters open separately into the renal pelvis superiorly and drain separately into the urinary bladder or genital tract; if two ureteral buds arise from the Wolffian duct, a duplex kidney with complete ureteral duplication ensues where the additional ureter may result in a ureterocele, or an ectopic ureter
Identifier: MP:0011493
Synonyms: complete ureteral duplication; duplex ureter; duplicated ureter; duplication of ureter
Parent terms: is a abnormal ureter morphology
